Organism: Caenorhabditis elegans
Source: Alliance of Genome Resources curated wild-type expression

Genes expressed here (2):
- elt-6 (Transcription factor elt-6): (Nematoda Life Stage, in situ reporter) PMID:11532911
- egl-18 (Putative transcription factor egl-18): (Nematoda Life Stage, in situ reporter) PMID:11532911

Structure: ABalpapaap
embryonic cell
Identifier: WBbt:0006023
Parent terms: is a embryonic cell
